# enterocele

Organism: Xenopus laevis
Source: Alliance of Genome Resources disease annotations
Evidence codes: IEA electronic annotation

A prolapse of female genital organ that is characterized by the descent of a peritoneal sac containing small bowel into the rectovagnial space causing a bulge in the posterior vaginal wall.

Associated genes (1):
- aldh18a1.L (aldehyde dehydrogenase 18 family member A1 L homeolog): implicated via orthology, IEA based on ALDH18A1 (Hsa)

Further genes annotated to more specific terms (43):
notch3.S, tp53rk.S, add1.S, cc2d2a.L, add1.L, nup133.L, osgep.L, kif14.L, msx2.L, tmem216.L, tprkb.L, aldh1a2.L, pitx2.L, myrf.S, alx4.S, frem1.L, rpgrip1l.L, lage3.L, wdr73.L, tmem67.S, alx4.L, lrp2.L, aldh1a2.S, cep290.L, nup107.S,
notch3.L, tprkb.S, pitx2.S, myrf.L, yrdc.S, yrdc.L, nup133.S, pls3.L, zfpm2.S, zfpm2.L, kif14l.S, tmem107.L, osgep.S, pls3.S, kif14l.L, frem1l.L, mks1.L, msx2.S

Identifier: DOID:1283
Synonyms: hernia; hernias
Parent terms: is a prolapse of female genital organ; is a rectal disease; is a Anatomical Pathological Conditions
Child terms with annotated genes: meningocele (2); Encephalocele (14); Abdominal Hernia (4); Diaphragmatic Hernia (23)
